GO term: renal water absorption
Species: Canis lupus familiaris
Database: Gene Ontology annotations
Description: A renal system process in which water is taken up from the collecting ducts and proximal and distal loops of the nephron. In non-mammalian species, absorption may occur in related structures.
Identifier: GO:0070295
Synonyms: nephron water absorption; renal water reabsorption
Parent terms: is a renal water transport; is a renal absorption
Aspect: biological process
Evidence codes: IEA electronic annotation; ISS sequence or structural similarity

Genes annotated directly (1):
- AVPR2 (arginine vasopressin receptor 2): involved in, IEA; ISS
